Disease: Multiple system atrophy, parkinsonian type
Species: Homo sapiens
Database: Orphanet rare diseases and associated genes
Description: Multiple system atrophy, parkinsonian type (MSA-p) is a form of multiple system atrophy (MSA) with predominant parkinsonian features (bradykinesia, rigidity, irregular jerky postural tremor, and postural instability).
Identifier: ORPHA:98933
Parent terms: is a Rare parkinsonian syndrome due to neurodegenerative disease; is a Multiple system atrophy

Associated genes (1):
- COQ2 (coenzyme Q2, polyprenyltransferase): major susceptibility factor, PMID:23758206
